JUN (Jun proto-oncogene, AP-1 transcription factor subunit)
Homo sapiens, ChEA3 tissue library, lymphatic

Content: genes co-expressed with the factor in samples of this tissue

Co-expressed genes (300):
DUSP1, JUND, JUNB, UBC, DUSP8, IER2, NFKBIZ, RP11-779O18.2, BICD1P1, PPP1R15A, HSPA1B, TSC22D3, PER1, NLRP3, DUSP2, TSPYL2, ASTL, PLK3, FOSB, KLF2, HSPA1A, CALY, MYLIP, DNAJB1, EIF4A3,
EGR4, CSRNP1, PTGER4, ATF3, DUSP5, ZFP36L2, RTP5, RNF139, MCL1, CITED2, TNFSF9, PDZD4, ZDHHC20P1, C17orf107, WNT1, IER5, HSPA6, RPL31P47, TULP2, NR4A1, AC004985.12, PPP1R15B, HCG4P5, PLCH2, ZNF331,
ZFP36, PHF1, KLF6, SRSF7, TMEM244, DASS-161H22.6, EGR1, TBX21, WNT10B, DDIT3, RP11-693N9.2, CACNA1I, PIGA, PNMA3, RP13-93L13.1, ZNF10, CTD-2576F9.1, RP11-335F8.2, FOSL2, DNAJA4, CH507-42P11.8, NAP1L2, GPRASP1, RGS1, AREG,
TNFAIP3, CLK1, KRTAP16-1, CROCCP1, SYNGAP1, TRBV10-1, METRNL, HSPB1, IFRD1, ERF, MTND1P27, AC006449.1, AC006449.2, PIK3IP1, CTB-50E14.5, RP11-475C16.1, TAGAP, ZFAND5, ACTRT3, SBDSP1, RGS2, NSMCE3, YPEL5, JOSD1, GADD45B,
RGCC, TAMALIN, TRAV14DV4, OTUD1, HCG4, TMX4, FBXL14, CD69, BRD2, BTG1, LOC401913, RP11-408P14.1, RP11-455B2.9, HEXIM1, RHOB, PRDM1, H2BC20P, SLC2A3, PDCD1, SCGB3A1, RUNX3, GZMM, PBX4, CMTM3, ARC,
GRM2, POFUT2, CFAP184, ATG2A, TOB1, TRAV3, TIPARP, RPS9, MTND5P11, ADGRB1, RP1-34B20.4, SLC7A5, GZMH, MOB2, PKD1P1, MRPL10, TRAV35, KAT2B, CHIAP1, CST7, PMAIP1, FTH1P22, RPL7P50, CTB-127M13.1, DNAJB6,
HNRNPA0, FAM131B, ATP6V1G2-DDX39B, TRAV27, SYTL3, OR2B11, PBXIP1, TERF2IP, CBX3P2, CHKB-CPT1B, IL31, KMT5C, EIF4A2P3, KLF9, SBDS, STX5, IFFO2, VPS37B, HSPH1, LMBR1L, ZCCHC12, MTND6P21, PNMA1, CXCR4, HSPA7,
ASXL1, ALOXE3, MAGEE1, TTC16, ST8SIA6, MAGEH1, ZFAND2A, TCEAL5, DNAJA1, THRA, DBX1, RNF115, FRS3, ZNF831, SIGLEC18P, PKD1P6, RALGDS, LYRM9, FCHSD1, ATP8B2, VAMP2, SLC1A7, RP11-274B21.4, INO80B-WBP1, EMD,
MAFA, SMAD7, SMIM35, CRYBG1, ANXA1, TNK1, GNAO1, KRTAP12-3, ACSL6, HSPD1P18, S1PR5, ABHD17A, COLGALT2, CHMP4BP1, PRR7, IL10, BEX5, PATL2, NR4A2, KLF11, MTCYBP21, CBX7, ORAI1, CHORDC1, MINK1,
CHMP1B, ARL4C, GZMK, NFKBIA, FZD7, KLRF1, AKIRIN1, CCNH, RASA4CP, MT-CO3, HECA, PARP8, SOCS3, NAP1L5, IGKV2D-23, RP4-800M22.1, DTHD1, RPS29, WDR45B, ADRA2B, CTD-2073O6.1, ARL5B, RP11-686D22.10, FGFBP2, IMPDH1P10,
DIP2A, SERTAD1, ARRDC3, STX16-NPEPL1, STIMATE-MUSTN1, NSG1, BCAS2, TRBV3-1, HABP4, TRBV6-8, BTG3, AC118758.1, FCRL6, FOXO4, AC091633.2, GDPD3, IGHE, RTL5, ZC3H12A, RHOXF1, EIF5, RPS2P24, ARID5A, ARL4D, MRGPRX2,
SLFN11, PNRC1, RP11-114H7.1, CACNA2D2, JMJD7-PLA2G4B, MT-CYB, NLRP1, WTAP, STRCP1, FBXL16, STING1, NR4A3, FOXJ1, SYTL2, GOLGA6L4, MYC, ISCA1, IGLVVI-22-1, HSD17B11, TPT1P7, JSRP1, RGS12, PNMA5, ZNF853, AGPAT4
